Gene set: kinesin complex (GO:0005871)
Species: Caenorhabditis elegans
Database: WormEnrichr library GO Cellular Component GeneRIF Predicted zscore
Set type: genes predicted for the term from their co-expression with genes already linked to it

Genes (200):
che-3, gpb-1, fzr-1, trr-1, magi-1, cdh-1, lgl-1, prp-8, lin-36, cnt-2, daf-1, let-526, apa-2, gei-4, clec-78, snrp-200, pqe-1, dlg-1, set-19, fmil-1, F39C12.1, aat-3, lad-2, unc-2, syg-2,
wdfy-3, syd-1, hbl-1, ptp-3, vps-50, fmi-1, cnk-1, pqn-87, bltp-2, tln-1, myrf-2, mtm-3, rin-1, sma-9, unc-40, madd-2, pqn-65, ssl-1, src-1, gogo-1, T04C9.1, rpm-1, mel-11, ldb-1, tub-2,
W03G11.4, unc-33, chd-7, crb-1, B0511.12, rig-1, plx-1, rga-9, grdn-1, sax-7, sup-26, jac-1, toca-1, cdh-4, hgap-2, spat-3, set-26, ncam-1, dex-1, ebax-1, zoo-1, let-765, tlk-1, afd-1, lrk-1,
K09F5.6, unc-26, vab-1, nurf-1, chts-1, aex-3, let-711, ama-1, R04E5.8, lat-1, sax-3, sfa-1, Y75B8A.13, Y64G10A.7, mapk-15, lrch-1, smc-4, tsct-2, max-1, efn-4, ajm-1, cip-2A, B0198.3, osm-1, dep-1,
anoh-2, R09E10.5, mrck-1, hmp-1, cdh-3, attf-3, ceh-44, F47G4.4, lin-13, mab-20, daf-3, unc-34, set-16, Y79H2A.3, ptp-1, lst-6, spc-1, sel-2, egl-46, elks-1, hpo-11, plx-2, unc-16, dip-2, zfh-2,
pis-1, Y50D7A.8, chd-3, sam-10, dpy-21, wnk-1, hecd-1, pqn-15, F54C8.6, unc-53, cbp-1, Y39G10AR.11, pac-1, Y75B8A.6, gck-4, mtm-5, shn-1, ddr-1, mig-38, zfp-1, rbc-1, nhl-2, top-2, ten-1, snx-27,
dys-1, nab-1, pqn-41, slo-1, sdc-3, mep-1, rig-4, F25F8.1, osg-1, daf-19, gei-8, sup-37, hmr-1, ZK287.1, trpp-9, lrp-2, bet-1, lin-59, tol-1, pqn-20, unc-73, syd-2, ttyh-1, unc-44, nlr-1,
rbc-2, ddr-2, emb-5, coh-1, igcm-2, unc-70, pat-3, syg-1, zag-1, C06B8.7, F07C6.4, egl-27, cfi-1, csk-1, Y43F8C.3, bug-1, K10C3.4, sma-1, sur-2, cam-1, cmtr-1, cdh-9, cls-3, sor-1, F46H5.4
